Disease: Cerebellar Glioblastoma
Species: Homo sapiens
Database: DisGeNET, all sources
UMLS: C1332899
Class: Neoplastic Process

Score below 0.1, mostly text-mined (6):
ATRX EGFR NR4A1 HRAS KRAS TP53
